GO term: peptidyl-lysine monomethylation
Species: Xenopus tropicalis
Database: Gene Ontology annotations
Description: The methylation of peptidyl-lysine to form peptidyl-N6-methyl-L-lysine.
Identifier: GO:0018026
Parent terms: is a peptidyl-lysine methylation
Aspect: biological process
Evidence codes: ISS sequence or structural similarity

Genes annotated directly (2):
- setd7 (SET domain containing (lysine methyltransferase) 7): acts upstream of or within, ISS
- setd6 (SET domain containing 6): acts upstream of or within, ISS
